Organism: Homo sapiens
Source: Enrichr library BioPlex 2017
Set type: proteins that physically interact with the named protein or belong to its complex
Resource: http://bioplex.hms.harvard.edu/

Genes (29):
DSTYK, HSP90AA4P, TUBB4B, NEK3, TUBA1A, ZNF2, FKBP5, HSP90AB3P, HSP90AA1, SPSB3, CCNK, HSP90AA5P, JPH4, FBXO11, HSP90AB4P, TUBB8, HSP90AB1, RBM14-RBM4, PLS1, FBXO44, TUBB, KEAP1, RB1, EDRF1, WDR46,
TUBB4A, TUBA4A, CDK12, PALD1

Gene set: CDK13
